Organism: Danio rerio
Source: Alliance of Genome Resources disease annotations
Evidence codes: IEA electronic annotation

Associated genes (1):
- dnah2 (dynein, axonemal, heavy chain 2): implicated via orthology, IEA based on DNAH2 (Hsa)

Disease: spermatogenic failure 45
A spermatogenic failure characterized by male infertility due to severe teratozoospermia with multiple morphologic abnormalities of the flagella and disruption of the axonemal complex and mitochondrial sheath that has material basis in homozygous or compound heterozygous mutation in the DNAH2 gene on chromosome 17p13.1.
Identifier: DOID:0112163
Synonyms: DNAH2-RELATED CONDITION; SPGF45
Parent terms: is a autosomal recessive disease; is a spermatogenic failure
